arh
Homo sapiens, Harmonizome dataset GeneRIF Biological Term Annotations

Set type: biological term
Association: gene-biological term associations from literature-supported statements describing functions of genes
Measurement: association by literature curation

Genes (9):
- AP1B1 (adaptor related protein complex 1 subunit beta 1)
- AP2B1 (adaptor related protein complex 2 subunit beta 1)
- DAB2 (DAB adaptor protein 2)
- LDLR (low density lipoprotein receptor)
- LDLRAP1 (low density lipoprotein receptor adaptor protein 1)
- LIPH (lipase H)
- NPC1L1 (NPC1 like intracellular cholesterol transporter 1)
- NUMB (NUMB endocytic adaptor protein)
- PCSK9 (proprotein convertase subtilisin/kexin type 9)
